Organism: Aspergillus nidulans FGSC A4
Source: Gene Ontology annotations
Aspect: biological process
Evidence codes: IEA electronic annotation

Genes annotated directly (1):
- schA (serine/threonine protein kinase SCH9): involved in, IEA

GO term: positive regulation of hydrogen sulfide biosynthetic process
Any process that activates or increases the frequency, rate or extent of hydrogen sulfide biosynthetic process.
Identifier: GO:1904828
Synonyms: positive regulation of hydrogen sulfide anabolism; positive regulation of hydrogen sulfide biosynthesis; positive regulation of hydrogen sulfide formation; positive regulation of hydrogen sulfide synthesis; positive regulation of hydrogen sulphide biosynthesis; positive regulation of hydrogen sulphide biosynthetic process
Parent terms: is a positive regulation of biosynthetic process; is a regulation of hydrogen sulfide biosynthetic process
Regulates: positively regulates hydrogen sulfide biosynthetic process
